# Chromatin modifying complexes (CHR-MOD-C)

Organism: Drosophila melanogaster
Source: FlyBase gene groups

Polycomb repressive complex 2, pcl variant (PRC2) (5):
E(z) esc Caf1-55 Pcl Su(z)12

Polycomb repressive complex 1, su(z)2 variant (PRC1-VAR) (5):
Pc ph-d ph-p Sce Su(z)2

Polycomb repressive complex 1, psc variant (PRC1) (5):
- ph-p (polyhomeotic proximal)
- Pc (Polycomb)
- Sce (Sex combs extra)
- ph-d (polyhomeotic distal)
- Psc (Posterior sex combs)

Enok complex (ENOK-C) (4):
- Br140 (Bromodomain-containing protein, 140kD)
- Eaf6 (Esa1-associated factor 6)
- enok (enoki mushroom)
- Ing5 (Inhibitor of growth family member 5)

Tip60 complex (TIP60) (16):
Gas41 Brd8 YL-1 rept Tip60 Bap55 pont dom MrgBP Ing3 Act87E Eaf6 E(Pc) DMAP1 MRG15 Nipped-A

Male specific lethal complex (MSL) (7):
lncRNA:roX1, lncRNA:roX2, mle, mof, msl-1, msl-2, msl-3

Polycomb repressive deubiquitinase complex (PR-DUB) (2):
- Asx (Additional sex combs)
- caly (calypso)

Compass-type complexes (COMP-C) (16):
- trx (trithorax)
- trr (trithorax-related)
- Ncoa6 (Nuclear receptor coactivator 6)
- Hcf (Host cell factor)
- Dpy-30L1 (Dpy-30-like 1)
- wds (will die slowly)
- Utx (Utx histone demethylase)
- Mnn1 (Menin 1)
- Wdr82 (WD repeat domain 82)
- Set1 (SET domain containing 1)
- Cfp1 (CXXC finger protein 1)
- Pa1 (PTIP associated 1)
- Lpt (Lost PHDs of trr)
- ash2 (absent, small, or homeotic discs 2)
- Rbbp5 (Retinoblastoma binding protein 5)
- Ptip (PAX transcription activation domain interacting protein)

Nucleosome remodeling deacetylase complex (NURD) (8):
- Caf1-55 (Chromatin assembly factor 1, p55 subunit)
- CDK2AP1 (CDK2-associated protein 1)
- HDAC1 (Histone deacetylase 1)
- MBD-like (Methyl-CpG binding domain protein-like)
- MEP-1 (MEP-1)
- Mi-2 (Mi-2)
- MTA1-like (Metastasis associated 1-like)
- simj (simjang)

Polycomb repressive complex 2, jarid2-jing variant (PRC2-JJ) (6):
Caf1-55, jing, esc, E(z), Jarid2, Su(z)12

Dring-associated factors complex (DRAF) (3):
- Sce (Sex combs extra)
- Kdm2 (Lysine demethylase 2)
- Psc (Posterior sex combs)

Trithorax acetylation complex 1 (TAC1) (3):
nej, Sbf, trx

Gcn5-containing complexes (GCN5) (32):
- Ada1-1 (transcriptional Adaptor 1-1)
- Ada1-2 (transcriptional Adaptor 1-2)
- Ada2a (transcriptional Adaptor 2a)
- Ada2b (transcriptional Adaptor 2b)
- Ada3 (transcriptional Adaptor 3)
- Atac1 (Ada2a-containing complex component 1)
- Atac2 (Ada2a-containing complex component 2)
- Atac3 (Ada2a-containing complex component 3)
- Atxn7 (Ataxin 7)
- chif (chiffon)
- Chrac-14 (Chromatin accessibility complex 14kD protein)
- D12 (D12)
- e(y)2 (enhancer of yellow 2)
- Gcn5 (Gcn5 acetyltransferase)
- Hcf (Host cell factor)
- Mocs2B (Molybdenum cofactor synthesis 2B)
- NC2beta (Negative Cofactor 2beta)
- Nipped-A (Nipped-A)
- not (non-stop)
- Saf6 (SAGA factor-like TAF6)
- Sf3b3 (Splicing factor 3b subunit 3)
- Sf3b5 (Splicing factor 3b subunit 5)
- Sgf11 (SAGA associated factor 11kDa)
- Sgf29 (SAGA-associated factor 29kDa)
- Spt20 (Spt20)
- Spt3 (Spt3)
- Spt7 (Spt7)
- Taf10b (TBP-associated factor 10b)
- Taf12 (TBP-associated factor 12)
- Taf9 (TBP-associated factor 9)
- wda (will decrease acetylation)
- wds (will die slowly)

Identifier: FBgg0000300
Child terms with annotated genes: Polycomb repressive complex 2, pcl variant (PRC2) (5); Polycomb repressive complex 1, su(z)2 variant (PRC1-VAR) (5); Polycomb repressive complex 1, psc variant (PRC1) (5); Enok complex (ENOK-C) (4); Tip60 complex (TIP60) (16); Male specific lethal complex (MSL) (7); Polycomb repressive deubiquitinase complex (PR-DUB) (2); Compass-type complexes (COMP-C) (16); Nucleosome remodeling deacetylase complex (NURD) (8); Polycomb repressive complex 2, jarid2-jing variant (PRC2-JJ) (6); Dring-associated factors complex (DRAF) (3); Trithorax acetylation complex 1 (TAC1) (3); Gcn5-containing complexes (GCN5) (32)
